Gene list: TG(22:4(7Z,10Z,13Z,16Z)/20:3(5Z,8Z,11Z)/18:3(9Z,12Z,15Z))
Species: Homo sapiens
Database: Harmonizome dataset HMDB Metabolites of Enzymes
Link: http://www.hmdb.ca/metabolites/HMDB54750
Set type: metabolite
Association: protein-metabolite associations by manual literature curation
Measurement: association by literature curation

Genes (34):
LIPA PNLIPRP2 APOA1 LIPF APOC3 CPT2 PNLIPRP1 SLC27A1 PNPLA3 PNLIP APOB P4HB LIPG CEL MOGAT1 APOE CPT1B CD36 PLB1 APOA5 CPT1A LIPE CETP CES1 MGLL
MTTP DGAT1 MOGAT3 MOGAT2 DGAT2 APOA4 PNPLA4 LIPC LPL
